# positive regulation of necroptotic process

Organism: Sus scrofa
Source: Gene Ontology annotations
Aspect: biological process
Evidence codes: IBA biological aspect of ancestor; IEA electronic annotation

Any process that increases the rate, frequency or extent of a necroptotic process, a necrotic cell death process that results from the activation of endogenous cellular processes, such as signaling involving death domain receptors or Toll-like receptors.

Genes annotated directly (4):
- CASP6 (caspase 6): involved in, IEA
- RIPK1 (receptor interacting serine/threonine kinase 1): involved in, IEA
- RIPK3 (receptor interacting serine/threonine kinase 3): involved in, IEA
- ZBP1 (Z-DNA binding protein 1): involved in, IBA; IEA

Identifier: GO:0060545
Parent terms: is a regulation of necroptotic process; is a positive regulation of programmed necrotic cell death
Regulates: positively regulates necroptotic process
